positive regulation of transcription from RNA polymerase II promoter involved in cellular response to chemical stimulus
Homo sapiens, miEAA, miRPathDB GO Biological process mature

microRNAs (40):
- hsa-miR-429
- hsa-miR-20b-5p
- hsa-miR-125a-5p
- hsa-miR-17-5p
- hsa-miR-34c-5p
- hsa-miR-203a-3p
- hsa-miR-27a-3p
- hsa-miR-182-5p
- hsa-miR-30b-5p
- hsa-miR-135a-5p
- hsa-miR-30c-5p
- hsa-miR-93-5p
- hsa-miR-20a-5p
- hsa-miR-574-3p
- hsa-miR-186-5p
- hsa-miR-145-5p
- hsa-miR-625-3p
- hsa-miR-6755-5p
- hsa-miR-205-5p
- hsa-miR-34a-3p
- hsa-miR-30a-3p
- hsa-miR-18a-5p
- hsa-miR-200a-3p
- hsa-miR-30d-5p
- hsa-miR-23b-3p
- hsa-miR-144-3p
- hsa-miR-106b-5p
- hsa-miR-4799-5p
- hsa-miR-106b-3p
- hsa-miR-140-5p
- hsa-miR-214-3p
- hsa-miR-6815-3p
- hsa-miR-200c-3p
- hsa-miR-199a-5p
- hsa-miR-296-5p
- hsa-miR-200b-3p
- hsa-miR-106a-5p
- hsa-miR-449a
- hsa-miR-34a-5p
- hsa-miR-155-5p
